Organism: Mus musculus
Source: miEAA, GO Annotations indirect mature

microRNAs (8):
- mmu-miR-106a-5p
- mmu-miR-124-3p
- mmu-miR-17-5p
- mmu-miR-181a-5p
- mmu-miR-20a-5p
- mmu-miR-370-3p
- mmu-miR-503-5p
- mmu-miR-93-5p

microRNA set: lymphatic endothelial cell differentiation (GO:0060836)
